# UDP-galactose transmembrane transporter activity

Organism: Arabidopsis thaliana
Source: Gene Ontology annotations
Aspect: molecular function
Evidence codes: IBA biological aspect of ancestor; IDA direct assay

Enables the transfer of a UDP-galactose from one side of a membrane to the other. UDP-galactose is a substance composed of galactose in glycosidic linkage with uridine diphosphate.

Genes annotated directly (6):
- UTR2 (UDP-galactose transporter 2): enables, IDA PMID:15891899
- UTr7 (UDP-N-acetylglucosamine (UAA) transporter family): enables, IDA PMID:22933714; IBA
- AT1G76670 (Nucleotide-sugar transporter family protein): enables, IDA PMID:15456736; IBA
- AT1G77610 (EamA-like transporter family protein): enables, IDA PMID:15456736; IBA
- UTR1 (UDP-galactose transporter 1): enables, IDA PMID:12042319; IBA
- NST-K1 (nucleotide sugar transporter-KT 1): enables, IDA PMID:16831428; IBA

Genes annotated directly: enables, IBA (6):
- UTR3 (UDP-galactose transporter 3)
- AT5G42420 (Nucleotide-sugar transporter family protein)
- AT1G34020 (Nucleotide-sugar transporter family protein)
- GONST5 (golgi nucleotide sugar transporter 5)
- AT1G21070 (Nucleotide-sugar transporter family protein)
- AT4G09810 (Nucleotide-sugar transporter family protein)

Identifier: GO:0005459
Parent terms: is a pyrimidine nucleotide-sugar transmembrane transporter activity
